nuclear envelope lumen
Homo sapiens, Gene Ontology annotations

The region between the two lipid bilayers of the nuclear envelope; 20-40 nm wide.

Identifier: GO:0005641
Synonyms: nuclear intermembrane space; perinuclear space
Parent terms: is a organelle envelope lumen; part of nuclear envelope
Aspect: cellular component
Evidence codes: IDA direct assay; IEA electronic annotation; ISS sequence or structural similarity

Genes annotated directly (7):
- SORL1 (sortilin related receptor 1): located in, IDA PMID:17855360; IDA (part of Golgi apparatus) PMID:21989385; IEA
- ALOX5 (arachidonate 5-lipoxygenase): located in, IDA PMID:8245774; IEA
- APP (amyloid beta precursor protein): located in, IDA (part of Golgi apparatus) PMID:21989385
- CD2AP (CD2 associated protein): is active in, IEA
- CCAR1 (cell division cycle and apoptosis regulator 1): located in, IDA PMID:12816952
- TUBB (tubulin beta class I): located in, IDA PMID:19567321
- PLAAT1 (phospholipase A and acyltransferase 1): located in, ISS

Genes annotated directly: located in, IEA (4):
CACYBP IGF2R PTGES BCHE
